PIP5K1A (phosphatidylinositol-4-phosphate 5-kinase type 1 alpha)
Homo sapiens, KEA3, HIPPIE library

Content: binding partners from HIPPIE

Interacting proteins (83):
AHCYL2 APP ARF1 ARF5 ARF6 ARHGAP22 ARIH1 ARL14 BRAF BTK CADPS CAMK2D CASP3 CCDC97 CENPB CSNK1A1 DCAF5 FLNC GFOD1 GPC3 GPR156 HECW2 HEXIM1 HNRNPL HTATSF1
IMPDH1 INPP5E ITGB1BP2 KBTBD7 KCTD17 KLHDC3 KSR1 LARP7 MED4 MOV10 MYH9 NEDD4 NRP1 NRXN3 NXF1 PELP1 PFDN2 PI4K2B PI4KA PI4KB PIK3C2A PIK3C2B PIK3C2G PIK3CD PIK3CG
PIK3R1 PIK3R2 PIK3R3 PIP4K2A PIP4K2C PIP5K1C PIP5KL1 PLCB1 PLCB3 PLCB4 PLCD1 PLCD3 PLCD4 PLCG1 PLD1 PLD2 PRKCA RABGGTB RAD21 RHOU RPL10 SIRT1 SKAP1 STAG2 SYNJ1
SYNJ2 TEC TGFBR3 TRIM25 TRIM41 TUT1 UBD ZC3H18
